# ZBTB10 (zinc finger and BTB domain containing 10)

Organism: Homo sapiens
Source: ChEA3 tissue library, ovary
Content: genes co-expressed with the factor in samples of this tissue

Co-expressed genes (300):
ZNF704, VCPIP1, KLHL24, PLCG2, MBOAT1, PCMTD1, XPR1, KCTD12, PHC3, ZBTB41, DPY19L4, REST, RBM12B, ZBTB44, ALG10B, ZNF148, PRKCI, HIPK3, XIAP, ZNF518A, TBL1XR1, AHR, CPNE3, NAALADL2, ZNF623,
ZNF322, PHIP, NAB1, OXR1, ZNF354B, ZNF800, ZNF292, SP3, BIRC6, GLRX5, DDX6, PATJ, LPP, RP11-277I20.2, SACK1A, PARP14, FBXO21, ZNF680, LPAR3, UBN2, SERP1, ZNF626, DIPK2A, PLLP, ZNF33A,
SFT2D2, RIF1, ZMYM2, STON2, KCND2, ARHGAP5, SKIL, PIK3CA, KMT2C, ZNF770, ESR1, HSPE1P13, ZNF737, ZNF252P, ATM, MAP3K1, TMEM67, ARFGEF1, TP53INP1, AFTPH, STAG2, RASSF9, WASL, INO80D, CREBRF,
TMEM106B, PCMTD2, FEM1B, SGMS1, ERBB3, DCUN1D1, ZNF644, STK38L, RP11-744O11.2, FNIP1, VPS13C, FAM8A1, KANSL1L, ESRP1, SLC33A1, UBR2, ATF7IP, FZD3, TNFSF10, PLXDC2, EEF1B2P8, RICTOR, CMTM6, EIF2AK2, NRSN1,
LRBA, CREB1, EPC1, SCAI, RAPGEF5, HOXD1, MPP7, ZNF254, GTF2I, DDX60, ZNF91, ZNF250, FHIP2A, CP, DTX3L, PELI2, CHL1, GMNC, ZNF451, SLC5A3, MFN1, IL1RAP, AKAP9, ADD3, PPP1R9A,
MAN1A2, ZNF808, THADA, DENND11, ZNF493, IRF2BP2, AP000769.1, AC003989.3, USP53, PPEF2, PNRC1, TC2N, BMPR2, DYRK2, YTHDF3, MGAT4A, VTCN1, ZMYM4, SYNE2, ARID2, DENND4C, SLC38A2, ATP2B4, IFIH1, ATL2,
DMXL1, AKAP19, AHNAK, RP11-312A15.1, RIMBP3C, MTND2P2, ZNF253, ZBTB37, ZNF506, ZNF107, GOLM2, ZNF543, SLC44A1, EIF4A2, TRIM38, PURB, RNF152, HSPE1P11, APPL1, EDEM3, SAMD9, FGD4, SPAST, PPP4R2, KIAA1217,
SENP7, CLOCK, ACAP2, NPAT, ERBB4, SPG11, BNIP3P40, SOS1, MAGT1, MGA, PPM1A, HBP1, XPO1, MYLIP, RP11-184J23.2, E2F5, BNIP3P8, PEX1, PARP9, UBXN2B, EFCAB14, NCKAP1, HMGB1P41, DENND1B, ARHGEF3,
SOX17, PHF20L1, SH3YL1, HACD4, RNF103, KRIT1, ZNF564, RIGI, ATP2B1, TIA1, MOB1A, HINT1P2, ZDHHC20, SLC30A6, ZNF43, PIAS2, ABCA1, SMAD2, ZFP62, CHODL, ZYG11B, SESN3, PPP4R3B, SUCO, RSBN1L,
ATP5MKP1, ZNF217, TMEM260, EIF1AXP2, TCP11L2, GOLGB1, AC002429.4, CCDC6, ASH1L, ST6GAL1, SOS2, PUM2, PTPN4, SCAF11, NR1D2, ZBTB33, UBR5, LY75, ZC3H11A, CEP70, FGFR2, EIF4E3, PBRM1, MARCHF1, ZNF117,
ZNF525, IFIT1, ATOSA, BMPR1A, LIN7C, RP11-384L8.2, ZNF146, ARL5A, PBX1, CARF, NCOA2, ADNP, N4BP2L1, SNX13, ANKRD6, MTND5P26, STON1, CD2AP, CTNNB1, XRN1, ZFX, LNPEP, PLEKHF2, ZNF708, AC104058.1,
MKLN1, OMA1, OR9A1P, AZIN1, C21orf91, CUL5, RP11-339D20.1, DOK5, KIAA0232, RP11-311B14.1, EHF, RAB2A, RP11-241F15.3, H1-2, TOMM70, NBN, RP11-655M14.14, TXNDC16, PCNP, ADGRA3, STAG1, MORC3, BICRAL, PUM1, ZNF736
